Organism: Canis lupus familiaris
Source: Gene Ontology annotations
Aspect: biological process
Evidence codes: IEA electronic annotation

Genes annotated directly (2):
- SLC5A8 (solute carrier family 5 member 8): involved in, IEA
- SLC22A13 (solute carrier family 22 member 13): involved in, IEA

GO term: nicotinate transport
The directed movement of a nicotinateacetate into, out of or within a cell, or between cells, by means of some agent such as a transporter or pore.
Identifier: GO:2001142
Parent terms: is a monocarboxylic acid transport; is a nitrogen compound transport
